# FOXN2 (forkhead box N2)

Organism: Homo sapiens
Source: ChEA3 tissue library, innate immunity
Content: genes co-expressed with the factor in samples of this tissue

Co-expressed genes (300):
NPAT, PTBP3, RNASEL, ZDHHC20, PIK3R4, COMMD2, HEATR3, ATG4C, TET2, PPP2R1B, CRLF3, USP38, SLC39A9, MAP10, CTDSPL2, HSPA14, NCK1, RELCH, UBA3, ZNF100, LIN54, RAB8A, GOPC, MOB1A, GTF2H1,
ZNF43, GDAP2, SCIMP, TRPM7, ZNF708, TOR1A, ABHD13, AC018755.18, ARMC8, CYB5R4, ATL3, C2orf69, RAB8B, CTSO, SLC35D1, XXBAC-BPG181M17.5, TXNDC9, UBXN8, SIGLEC11, ARCN1, MED31, C11orf58, RP11-1021N1.1, WDFY1, KIAA0513,
UNC50, DEPDC7, EPM2A, SHLD3, PIP4P2, ZBTB49, SELENOT, VAMP3, ZDHHC21, GNA13, SIGLEC17P, SACM1L, ZDHHC13, PTPRC, UBE2W, TMA16, CSTF1, SNAPC5, TMED4, WDR44, C5orf15, PSMG2, NR1D2, TIMM10B, ALDH1B1,
HCG4P5, ERCC3, ARV1, TTI1, SPOPL, QPCT, CLOCK, ANKRD39, ISCU, PDCD2L, ZHX1-C8orf76, RPP14, SPTLC2, BOLA2B, ZXDA, STX16, SEPSECS, ERG28, HNRNPK, DUSP28, AAMP, CCDC7, MAP3K1, HMGN2P4, HTR7P1,
SPG11, AC104532.2, SUGT1P3, CWC15, SETD9, TSLIG2, FKBP7, MTMR12, PIK3R1, PRPS2, SMIM7, ABHD16A, RNF121, SSR1, SMUG1, ZNF737, THAP7, BNIP2, NCBP2AS2, TMEM35B, TMBIM6, CNNM3, NTNG1, C9orf85, UHMK1,
MTCO1P15, IDNK, SNHG33, STAM2, ACAP2, CYP2R1, CTD-3092A11.1, LACTB2, FAF2, MED8, MTBP, ANGEL1, SLC71A1, MESD, PMS1, MRS2, R3HCC1L, RNF139, ANKRA2, PIGF, CLYBL, SLC66A3, CD302, SETD7, SDR39U1,
NAPEPLD, TRAPPC8, TNNI2, PCBD1, HPGD, UQCR10, TMEM14B, RARS1, EMC7, ELF1, IVNS1ABP, COG3, NEK7, LCORL, FADS1, PNPLA3, FBXO34, RMDN2, ABHD14A-ACY1, LRRC37A5P, CXorf38, CPSF2, SGK3, LRRC47, RCE1,
ALG1, ANKRD13A, CEP350, EDEM2, BSG, GOT2, CCDC25, C15orf61, POGLUT3, OPA1, UBE2L5, INVS, MBNL1, ALDH4A1, ATP10D, MMGT1, ING2, RP11-613M10.9, TCEA1, ATAD2B, ZNF35, RRAS, TLR1, MS4A4A, AHR,
IMP3, CREG1, IER3IP1, NSUN4, HIBCH, RP11-20I23.3, SP3, SUMF2, POLK, TATDN1, AFTPH, PLEKHA3, SCAMP3, DZANK1, ELF2, DPH3, DNAJC13, MOK, STRA13, SRD5A3, CMTM6, PDSS2, ADK, AP5M1, NCOA3,
FBXL5, CRIPT, RAB14, ZNF343, CAAP1, SNX14, DRG2, TMCO6, ETNK1, NUDT8, RAB39A, STK4, GAPDHP61, ZBTB33, CRYBG1, VAPA, AC000367.1, INHCAP, RIC1, DENND1B, C9orf72, DLG1, PLCL2, TCEAL1, SPATA20,
CD46, PCYOX1, AK3, TAF12, IQGAP1, MTND2P29, MED29, DSC2, TMSB4XP4, CYP2S1, ACSS1, SAMHD1, DIS3, FYB1, SLC10A7, RASGEF1A, DOCK11, CLINT1, ACBD3, SIKE1, PIGBOS1, RNF138, SLC35A1, AC069368.3, WASHC4,
TMLHE, RSPH3, ZNF713, CEP192, SEC23A, MTATP8P2, POLM, DPP3, VANGL1, GRK3, TACC1, UBR2, SETX, LNPEP, DISC1, SDHA, POM121B, PMS2P4, IDH3A, ZNF736, CDK2AP2, IGKV3D-15, FRAT2, TBC1D31, FDX1
